interleukin-12 beta subunit binding
Macaca mulatta, Gene Ontology annotations

Binding to the beta subunit of interleukin-12.

Identifier: GO:0042163
Synonyms: CLMFp40 binding; IL-12B binding; IL-12p40 binding; NKSFp40 binding
Parent terms: is a interleukin-12 binding
Aspect: molecular function
Evidence codes: IEA electronic annotation

Genes annotated directly (1):
- IL12A (interleukin 12A): enables, IEA
